glycerol-3-phosphate catabolic process
Candida albicans SC5314, Gene Ontology annotations

The chemical reactions and pathways resulting in the breakdown of glycerol-3-phosphate, a phosphoric monoester of glycerol.

Identifier: GO:0046168
Synonyms: glycerol-3-phosphate breakdown; glycerol-3-phosphate catabolism; glycerol-3-phosphate degradation
Parent terms: is a glycerol-3-phosphate metabolic process; is a organophosphate catabolic process; is a carbohydrate derivative catabolic process
Aspect: biological process
Evidence codes: IEA electronic annotation

Genes annotated directly (2):
- GPD2 (Gpd2p): acts upstream of or within, IEA
- GPD1 (glycerol-3-phosphate dehydrogenase (NAD(+))): acts upstream of or within, IEA
